Organism: Homo sapiens
Source: DGIdb

Targets (16):
- GFAP (glial fibrillary acidic protein): NCI
- CYP3A4 (cytochrome P450 family 3 subfamily A member 4): DTC, NCI
- G6PD (glucose-6-phosphate dehydrogenase): PharmGKB
- HSPA4 (heat shock protein family A (Hsp70) member 4): NCI
- THBS1 (thrombospondin 1): NCI
- SLC2A1 (solute carrier family 2 member 1): NCI
- YES1 (YES proto-oncogene 1, Src family tyrosine kinase): DTC
- TGFB1 (transforming growth factor beta 1): NCI
- CYP2C9 (cytochrome P450 family 2 subfamily C member 9): PharmGKB
- LPL (lipoprotein lipase): PharmGKB
- PPARG (peroxisome proliferator activated receptor gamma): agonist; ChEMBL, DTC, GuideToPharmacology, TEND, TdgClinicalTrial
- NR1I2 (nuclear receptor subfamily 1 group I member 2): PharmGKB
- NFE2L2 (NFE2 like bZIP transcription factor 2): DTC
- GHRL (ghrelin and obestatin prepropeptide): NCI
- PTPRD (protein tyrosine phosphatase receptor type D): PharmGKB
- TRPM3 (transient receptor potential cation channel subfamily M member 3): blocker; GuideToPharmacology

Compound: PIOGLITAZONE HYDROCHLORIDE
